Structure: migrating neural crest
Species: Mus musculus
Database: Alliance of Genome Resources curated wild-type expression
Identifier: EMAPA:36422
Parent terms: part of mesenchyme derived from neural crest; part of neural crest
Aspect: anatomical structure

Genes expressed here (155):
- Ahnak: (TS15, RNA in situ) PMID:11284963
- Alx4 (aristaless-like homeobox 4): (TS14, immunohistochemistry) PMID:16892173
- Ascl1: (TS21, RNA in situ) PMID:20510229
- Atf4: (TS14, RNA in situ) PMID:11025215; (TS12, RNA in situ) PMID:11025215
- Axin2: (TS15, knock-in reporter) PMID:17123792; (TS14, knock-in reporter) PMID:17123792; 1 more
- B3gat1: (TS18, immunohistochemistry) PMID:15749074
- Bmper: (TS15, RNA in situ) PMID:12897139; (TS17, RNA in situ) PMID:14516682
- Casp3: (TS15, immunohistochemistry) PMID:31232685
- Cd44: (TS15, immunohistochemistry) PMID:7507029
- Cdh19: (TS19, RNA in situ) PMID:34425092
- Cdh6: (TS17, RNA in situ) PMID:9675053; (TS17, RNA in situ) PMID:11156606; 2 more
- Cdx1: (TS13, immunohistochemistry) PMID:7900985
- Chmp1a: (TS17, RNA in situ) PMID:37573008
- Chmp2b: (TS17, immunohistochemistry) PMID:37573008; (TS15, immunohistochemistry) PMID:37573008
- Chmp4b: (TS17, immunohistochemistry) PMID:37573008; (TS17, RNA in situ) PMID:37573008; 1 more
- Chmp6: (TS17, immunohistochemistry) PMID:37573008; (TS15, immunohistochemistry) PMID:37573008
- Chmp7: (TS17, immunohistochemistry) PMID:37573008; (TS15, immunohistochemistry) PMID:37573008
- Chrdl1: (TS13, RNA in situ) PMID:11118896
- Crabp1: (TS14, immunohistochemistry) PMID:7729586; (TS12, RNA in situ) PMID:1295727; 19 more
- Crabp2: (TS13, RNA in situ) PMID:1333403
- Ctnnb1: (TS12, immunohistochemistry) PMID:32427396; (TS13, immunohistochemistry) PMID:32427396
- Cxcl12: (TS15, RNA in situ) PMID:26755698
- Cxcr4 (C-X-C motif chemokine receptor 4): (TS15, RNA in situ) PMID:26755698
- Cyp11a1: (TS17, immunohistochemistry) PMID:14576192
- Cyp17a1: (TS16, immunohistochemistry) PMID:7588260
- Cyp26a1: (TS14, RNA in situ) PMID:10837133; (TS15, RNA in situ) PMID:9250660; 1 more
- Dach1: (TS18, RNA in situ) PMID:9915577; (TS15, immunohistochemistry) PMID:11025202
- Dact1: (TS13, RNA in situ) PMID:16278878
- Dct (dopachrome tautomerase): (TS22, RNA in situ) PMID:9510032; (TS20, RNA in situ) PMID:11156606
- Dlx1 (distal-less homeobox 1): (TS13, RNA in situ) PMID:9187081
- Dlx2: (TS13, RNA in situ) PMID:9187081; (TS13, RNA in situ) PMID:7893603
- Dnmt3b: (TS13, immunohistochemistry) PMID:23094090
- Dscam: (TS19, RNA in situ) PMID:9426258; (TS15, RNA in situ) PMID:9426258
- Dtna: (TS13, immunohistochemistry) PMID:15261837
- Dusp6: (TS16, RNA in situ) PMID:18058922; (TS18, RNA in situ) PMID:18058922
- Ednra: (TS15, RNA in situ) PMID:9449664
- Ednrb (endothelin receptor type B): (TS17, RNA in situ) PMID:16412618; (TS17, RNA in situ) PMID:9425902
- Egr2: (TS15, knock-in reporter) PMID:7903221; (TS13, knock-in reporter) PMID:7903221; 1 more
- Eif3e: (TS15, immunohistochemistry) PMID:9260927; (TS19, immunohistochemistry) PMID:9260927; 1 more
- En1: (TS13, immunohistochemistry) PMID:1680044
- En2: (TS13, immunohistochemistry) PMID:1680044
- Epha2: (TS15, immunohistochemistry) PMID:8183555
- Epha4: (TS14, RNA in situ) PMID:9256343
- Ephb2 (Eph receptor B2): (TS16, RNA in situ) PMID:12217323
- Erbb2: (TS21, immunohistochemistry) PMID:7887448
- Erbb3: (TS18, RNA in situ) PMID:17960183; (TS16, RNA in situ) PMID:9539122; 4 more
- Erg: (TS13, RNA in situ) PMID:10704859
- Fbln5: (TS15, RNA in situ) PMID:10428823
- Fn1: (TS15, RNA in situ) PMID:20807571
- Foxd3: (TS15, RNA in situ) PMID:9767163; (TS16, RNA in situ) PMID:11684651; 6 more
- Foxf2: (TS20, RNA in situ) PMID:14745957; (TS17, RNA in situ) PMID:14745957
- Foxj3: (TS17, RNA in situ) PMID:15366017; (TS19, RNA in situ) PMID:15366017; 2 more
- Gap43: (TS21, RNA in situ) PMID:20510229
- Gask1b: (TS21, RNA in situ) PMID:18956345
- Gbx1: (TS14, RNA in situ) PMID:12799077; (TS15, RNA in situ) PMID:14745958
- Gja1: (TS15, RNA in situ) PMID:9144923; (TS13, RNA in situ) PMID:9144923
- Gjb3: (TS13, RNA in situ) PMID:27747433
- Gpc4: (TS12, RNA in situ) PMID:15830372
- H1f10: (TS17, immunohistochemistry) PMID:28766996; (TS21, immunohistochemistry) PMID:28766996
- Hand1: (TS16, RNA in situ) PMID:14516662
- Hes1: (TS17, immunohistochemistry) PMID:16508307; (TS16, RNA in situ) PMID:18308300; 1 more
- Hexim1: (TS15, RNA in situ) PMID:15172687
- Hgs: (TS17, RNA in situ) PMID:37573008; (TS17, immunohistochemistry) PMID:37573008; 1 more
- Hoxa2: (TS15, RNA in situ) PMID:7635047; (TS15, RNA in situ) PMID:15652707
- Hoxb1: (TS15, immunohistochemistry) PMID:7635047; (TS14, RNA in situ) PMID:1673098
- Hoxb2: (TS15, RNA in situ) PMID:11532923
- Hoxb3os: (TS17, RNA in situ) PMID:20515659
- Hoxb5: (TS15, immunohistochemistry) PMID:1292750; (TS16, immunohistochemistry) PMID:1292750
- Hoxc8: (TS15, immunohistochemistry) PMID:9723177
- Igfbp5: (TS15, RNA in situ) PMID:10926090
- Inka1: (TS13, knock-in reporter) PMID:20175189; (TS13, RNA in situ) PMID:20175189
- Inka2: (TS17, RNA in situ) PMID:26292052
- Irf6: (TS14, RNA in situ) PMID:40113028
- Ist1: (TS17, immunohistochemistry) PMID:37573008
- Itga4: (TS15, immunohistochemistry) PMID:9758701; (TS13, immunohistochemistry) PMID:9758701
- Kcne5: (TS17, RNA in situ) PMID:10493825
- Kit: (TS17, RNA in situ) PMID:1713863; (TS20, RNA in situ) PMID:11156606
- Lbx1 (ladybird homeobox 1): (TS14, knock-in reporter) PMID:12522123
- Lef1: (TS14, immunohistochemistry) PMID:16892173
- Lgi4: (TS15, knock-in reporter) PMID:21068328; (TS17, knock-in reporter) PMID:21068328
- Lmo4 (LIM domain only 4): (TS14, RNA in situ) PMID:9736723
- Lpar1: (TS13, RNA in situ) PMID:18924241
- Ltbp1: (TS13, immunohistochemistry) PMID:9931372
- Mafb (MAF bZIP transcription factor B): (TS14, RNA in situ) PMID:11880356; (TS14, RNA in situ) PMID:9895323; 1 more
- Mapk1: (TS14, immunohistochemistry) PMID:12925581
- Mapk3: (TS14, immunohistochemistry) PMID:12925581
- Mdm2: (TS13, RNA in situ) PMID:11335127; (TS12, RNA in situ) PMID:11335127; 1 more
- Mef2a: (TS15, RNA in situ) PMID:8026334
- Metrn: (TS15, RNA in situ) PMID:15085178
- Mitf: (TS20, RNA in situ) PMID:11156606; (TS19, RNA in situ) PMID:39555938; 1 more
- Mki67: (TS17, immunohistochemistry) PMID:34425092; (TS21, immunohistochemistry) PMID:28766996
- Mmp17: (TS13, knock-in reporter) PMID:28926609
- Msx1: (TS15, knock-in reporter) PMID:9256350
- Myc: (TS17, RNA in situ) PMID:8521822
- Mycn: (TS21, immunohistochemistry) PMID:7887448; (TS15, RNA in situ)
- Nefl: (TS20, RNA in situ) PMID:15733675
- Nes: (TS17, RNA in situ) PMID:7720210; (TS17, RNA in situ) PMID:15979417; 1 more
- Neurod1: (TS16, RNA in situ) PMID:9539122
- Neurod4: (TS16, RNA in situ) PMID:9539122
- Neurog1 (neurogenin 1): (TS13, RNA in situ) PMID:9000438
- Neurog2: (TS14, RNA in situ) PMID:9000438; (TS15, RNA in situ) PMID:8948587; 1 more
- Ngfr: (TS17, immunohistochemistry) PMID:34425092; (TS17, immunohistochemistry) PMID:21068328; 7 more
- Nhlh1: (TS16, RNA in situ) PMID:9539122
- Nog: (TS13, knock-in reporter) PMID:11784076; (TS16, knock-in reporter) PMID:9585504; 3 more
- Notch1: (TS15, RNA in situ) PMID:8645602
- Nrg1: (TS15, RNA in situ) PMID:7477375; (TS20, knock-in reporter) PMID:29764841; 1 more
- Nrp1: (TS15, RNA in situ) PMID:33322598
- Nrp2: (TS14, RNA in situ) PMID:17443771; (TS13, RNA in situ) PMID:17443771
- Ntf3: (TS17, knock-in reporter) PMID:8982156
- Ntrk2 (neurotrophic tyrosine kinase, receptor, type 2): (TS20, RNA in situ) PMID:18760367
- Ntrk3: (TS21, RNA in situ) PMID:8223273; (TS15, RNA in situ) PMID:8223273
- Ofcc1: (TS16, RNA in situ) PMID:19766735; (TS15, RNA in situ) PMID:19766735
- Pappa: (TS19, RNA in situ) PMID:14973274; (TS17, RNA in situ) PMID:14973274
- Pax3: (TS14, knock-in reporter) PMID:18672055; (TS17, immunohistochemistry) PMID:20006729; 9 more
- Pdcd6ip: (TS17, immunohistochemistry) PMID:37573008; (TS15, immunohistochemistry) PMID:37573008
- Pkd1: (TS15, RNA in situ) PMID:10213389
- Plpp3: (TS14, knock-in reporter) PMID:19123136
- Plxna2: (TS15, RNA in situ) PMID:12413905; (TS20, RNA in situ) PMID:11688557
- Ranbp1: (TS15, RNA in situ) PMID:11804793
- Rara: (TS14, RNA in situ) PMID:1849812; (TS13, RNA in situ) PMID:1849812
- Rdh1: (TS17, RNA in situ) PMID:11562362
- Ret: (TS19, RNA in situ) PMID:25839327; (TS15, RNA in situ) PMID:8306871; 6 more
- Ror1: (TS13, RNA in situ) PMID:11429290
- Rpsa (ribosomal protein SA): (TS20, immunohistochemistry) PMID:32592286; (TS17, immunohistochemistry) PMID:32592286
- Rspo3: (TS14, RNA in situ) PMID:17035101
- Shc3: (TS17, knock-in reporter) PMID:11163269
- Snai1 (snail family zinc finger 1): (TS13, RNA in situ) PMID:1483390; (TS13, RNA in situ) PMID:9671584; 3 more
- Snai2: (TS15, RNA in situ) PMID:9659933; (TS15, RNA in situ) PMID:9671584; 2 more
- Sox10: (TS17, immunohistochemistry) PMID:25989220; (TS17, immunohistochemistry) PMID:32592286; 55 more
- Sox8: (TS17, knock-in reporter) PMID:19638316
- Sox9: (TS16, RNA in situ) PMID:19123128; (TS14, immunohistochemistry) PMID:16894610; 1 more
- Sp4: (TS17, immunohistochemistry) PMID:14576192
- Tbx1: (TS15, RNA in situ) PMID:26755698
- Tbx2: (TS15, RNA in situ) PMID:15459098
- Tes: (TS14, RNA in situ) PMID:14516664
- Tfap2a: (TS13, RNA in situ) PMID:22215812; (TS13, RNA in situ) PMID:8622765; 16 more
- Tgfb2: (TS16, RNA in situ) PMID:16787918
- Tgfbr2: (TS15, RNA in situ) PMID:8541216
- Th: (TS21, immunohistochemistry) PMID:28766996
- Tmsb4x: (TS16, RNA in situ) PMID:14516662
- Trio: (TS15, immunohistochemistry) PMID:33754063
- Tubb3: (TS21, immunohistochemistry) PMID:23608456; (TS22, immunohistochemistry) PMID:23608456; 2 more
- Twist1: (TS19, RNA in situ) PMID:15366017; (TS17, RNA in situ) PMID:15366017
- Tyr: (TS22, RNA in situ) PMID:9510032
- Tyrp1: (TS22, RNA in situ) PMID:9510032
- Vps25 (vacuolar protein sorting 25): (TS17, knock-in reporter) PMID:37573008; (TS17, immunohistochemistry) PMID:37573008; 1 more
- Vps36: (TS17, immunohistochemistry) PMID:37573008
- Vps37a: (TS15, immunohistochemistry) PMID:37573008; (TS17, immunohistochemistry) PMID:37573008
- Vps4a: (TS15, immunohistochemistry) PMID:37573008; (TS17, immunohistochemistry) PMID:37573008
- Vps4b: (TS17, immunohistochemistry) PMID:37573008; (TS15, immunohistochemistry) PMID:37573008
- Wnt1: (TS15, RNA in situ) PMID:27026076
- Yaf2: (TS16, RNA in situ) PMID:14557078
- Zeb2: (TS13, RNA in situ) PMID:12522767
- Zic1: (TS15, RNA in situ) PMID:21211521
- Zic2: (TS15, RNA in situ) PMID:21211521; (TS15, immunohistochemistry) PMID:21211521
